Organism: Rattus norvegicus
Source: Gene Ontology annotations
Aspect: biological process
Evidence codes: ISO sequence orthology

Genes annotated directly: acts upstream of or within, ISO (4):
- Lrp6 (LDL receptor related protein 6)
- Nrg3 (neuregulin 3)
- Tbx2 (T-box transcription factor 2)
- Tbx3 (T-box transcription factor 3)

GO term: mammary placode formation
The developmental process in which the mammary placode forms. The mammary placode is a transient lens shaped structure that will give rise to the mammary bud proper.
Identifier: GO:0060596
Parent terms: is a ectodermal placode formation; part of mammary gland formation
